Compound: MALEIMIDE
Species: Homo sapiens
Database: Probes & Drugs

Targets (4):
- AMPC: biochemical pActivity 5.25
- TGR: biochemical pActivity 6.05
- GSK3A (glycogen synthase kinase 3 alpha): biochemical pActivity 5.22
- GSK3B (glycogen synthase kinase 3 beta): biochemical pActivity 5.22
